Organism: Homo sapiens
Source: Harmonizome
Gene-disease associations curated from genetic association studies

## vulvovaginitis
Genes: IL1B

## arylsulphatase a pseudodeficiency
disease cluster belonging to disease group metabolic (Genetic Association Database)
Genes: ARSA

## suicidal ideation
A risk factor for suicide attempts and completions, it is the most common of all suicidal behavior, but only a minority of ideators engage in overt self-harm. (Experimental Factor Ontology, EFO_0004320)
Genes: KCNIP4, NUGGC, RGS2

## haemolytic anaemia
A type of anemia caused by premature destruction of red blood cells (hemolysis). (Human Phenotype Ontology, HP_0001878)
Genes: G6PD

## asthenozoospermia
loss or reduction of the mobility of the spermatozoa, frequently associated with infertility (Mammalian Phenotype Ontology, MP_0002675)
Genes: MT-ATP6, MT-CYB, NOS3

## hyperresponsiveness
Genes: MS4A2

## mucocutaneous leishmaniasis
A leishmaniasis that involves a chronic inflammatory process involving the nasal, pharyngeal, and laryngeal mucosa, which can lead to extensive tissue destruction, caused by protozoan parasites belonging to the genus Leishmania. The infection is characterized by granulomatous lesion which can destroy upper respiratory tract mucosa. (Human Disease Ontology, DOID_9155)
Genes: TNF

## placental abruption
A placenta disease that is characterized by separation of the placental lining from the uterus of the mother. (Human Disease Ontology, DOID_9667)
Genes: EPHX1, NOS3, THBD

## vulval lichen sclerosus
disease cluster belonging to disease group other (Genetic Association Database)
Genes: HLA-DQB1, HLA-DRB1

## anticoagulants
Genes: CD82, F5, MYH15, PCGF3, PROCR

## prevalent fractures
disease cluster belonging to disease group other (Genetic Association Database)
Genes: COL1A1

## contact allergy
disease cluster belonging to disease group immune (Genetic Association Database)
Genes: NAT1

## germline mutations
disease cluster belonging to disease group other (Genetic Association Database)
Genes: BRCA1, MUTYH, PHOX2B, RET, VHL

## polydipsia
Excessive thirst manifested by excessive fluid intake. (Human Phenotype Ontology, HP_0001959)
Genes: ACE, HCRT, HCRTR1, HCRTR2

## sleep deprivation
Genes: ACE, COMT, CRY2, PER3

## uremia
Genes: PON1

## cortical surface area
disease cluster belonging to disease group neurological (Genetic Association Database)
Genes: MECP2

## oral anticoagulants
disease cluster belonging to disease group pharmacogenomic (Genetic Association Database)
Genes: CYP2C9, VKORC1

## necrotizing enterocolitis
Genes: CD14, IL4, TLR4

## ischemia
A hypoperfusion of the BLOOD through an organ or tissue caused by a PATHOLOGIC CONSTRICTION or obstruction of its BLOOD VESSELS, or an absence of BLOOD CIRCULATION. (Experimental Factor Ontology, EFO_0000556)
Genes: ACE, APOB, APOC3, APOE, LPL

## sarcoidosis; lofgren's syndrome
disease cluster belonging to disease group other (Genetic Association Database)
Genes: CCR2

## persistent hyperinsulinemia hypoglycemia of infancy
A carbohydrate metabolic disorder that involves low blood glucose resulting from an excess of insulin. (Human Disease Ontology, DOID_13317)
Genes: ABCC8, GCK, KCNJ11

## antioxidant status
disease cluster belonging to disease group metabolic (Genetic Association Database)
Genes: AGER

## observed parenting
disease cluster belonging to disease group other (Genetic Association Database)
Genes: OXTR, SLC6A4

## quazepam pharmacokinetics
disease cluster belonging to disease group unknown (Genetic Association Database)
Genes: CYP2C19

## attention problems
disease cluster belonging to disease group psych (Genetic Association Database)
Genes: DRD4

## tolbutamide pharmacokinetics
disease cluster belonging to disease group pharmacogenomic (Genetic Association Database)
Genes: CYP2C9

## 5-flurouracil pharmacokinetics
disease cluster belonging to disease group pharmacogenomic (Genetic Association Database)
Genes: CLOCK

## astrocytoma; glioblastoma
disease cluster belonging to disease group cancer (Genetic Association Database)
Genes: XRCC3

## religion and psychology
Genes: PLCE1


Collection: GAD Gene-Disease Associations
